# retina rod cell degeneration

Organism: Mus musculus
Source: Mouse Genome Informatics, Mammalian Phenotype annotations of single-gene genotypes

a retrogressive impairment of function or destruction of one of the photoreceptor cell types of the vertebrate retina, in which the photopigment is in stacks of membranous disks separate from the outer cell membrane

Genes whose perturbation gives this phenotype (36):
- Lztfl1 (leucine zipper transcription factor-like 1): Lztfl1<tm1e(KOMP)Wtsi>/Lztfl1<tm1e(KOMP)Wtsi> PMID:26216965
- Slc24a1 (solute carrier family 24 (sodium/potassium/calcium exchanger), member 1): Slc24a1<tm1Xen>/Slc24a1<tm1Xen> PMID:26246500
- Rho (rhodopsin): Rho<tm1.1Kpal>/Rho<+> PMID:21224384
- Rpe65 (retinal pigment epithelium 65): Rpe65<tm1Tmr>/Rpe65<tm1Tmr> PMID:12506090; Rpe65<tm1Tmr>/Rpe65<tm1Tmr> PMID:18296659
- Ptpn6 (protein tyrosine phosphatase, non-receptor type 6): Ptpn6<me-v>/Ptpn6<me-v> PMID:16505059
- Pde6b (phosphodiesterase 6B, cGMP, rod receptor, beta polypeptide): Pde6b<rd10>/Pde6b<rd10> PMID:17267005
- Myo7a (myosin VIIA): Myo7a<sh1-11J>/Myo7a<sh1-11J> PMID:21447681
- Sdccag8 (serologically defined colon cancer antigen 8): Sdccag8<em1Lji>/Sdccag8<em1Lji> PMID:35503560; Sdccag8<em2Lji>/Sdccag8<em2Lji> PMID:35503560
- Cep290 (centrosomal protein 290): Cep290<rd16>/Cep290<rd16> PMID:21245082
- Impg2 (interphotoreceptor matrix proteoglycan 2): Impg2<em1Xjz>/Impg2<em1Xjz> PMID:32242237; Impg2<em2Xjz>/Impg2<em2Xjz> PMID:32242237
- Mertk (MER proto-oncogene tyrosine kinase): Mertk<tm1Gkm>/Mertk<tm1Gkm> PMID:12556419
- Ccdc66 (coiled-coil domain containing 66): Ccdc66<Gt(E021F10)Wrst>/Ccdc66<Gt(E021F10)Wrst> PMID:21680557
- rd21: rd21/rd21
- Ubb (ubiquitin B): Ubb<tm1Rrk>/Ubb<tm1Rrk> PMID:30935687
- Aipl1 (aryl hydrocarbon receptor-interacting protein-like 1): Aipl1<tm1Mad>/Aipl1<tm1Mad> PMID:15582159
- Epg5 (ectopic P-granules 5 autophagy tethering factor): Epg5<tm1Ygz>/Epg5<tm1Ygz> PMID:27715390
- Fam151b (family with sequence similarity 151, member B): Fam151b<tm1b(EUCOMM)Hmgu>/Fam151b<tm1b(EUCOMM)Hmgu> PMID:31949211
- Prcd (photoreceptor disc component): Prcd<tm1Vya>/Prcd<tm1Vya> PMID:31189593
- rd22: rd22/rd22
- Cacna1f (calcium channel, voltage-dependent, alpha 1F subunit): Cacna1f<tm1.2Sdie>/Cacna1f<tm1.2Sdie> PMID:24466230; Cacna1f<tm1.2Sdie>/Y PMID:24466230
- Cnga1 (cyclic nucleotide gated channel alpha 1): Cnga1<m1Mhda>/Cnga1<m1Mhda> PMID:36115851
- Rpgr (retinitis pigmentosa GTPase regulator): Rpgr<tm1Tili>/Rpgr<tm1Tili> PMID:12651948
- rd26: rd26/rd26
- Rp1 (retinitis pigmentosa 1 (human)): Rp1<m1Jdun>/Rp1<m1Jdun> PMID:25088982
- Lrat (lecithin-retinol acyltransferase (phosphatidylcholine-retinol-O-acyltransferase)): Lrat<tm1Kpal>/Lrat<tm1Kpal> PMID:18296659
- Gja10 (gap junction protein, alpha 10): Gja10<tm2(Hbegf/EGFP)Kwi>/Gja10<+> PMID:22855819
- Ctnna1 (catenin alpha 1): Ctnna1<Tvrm5>/Ctnna1<Tvrm5> PMID:26691986
- Lpcat1 (lysophosphatidylcholine acyltransferase 1): Lpcat1<rd11>/Lpcat1<rd11> PMID:20713727; Lpcat1<rd11-2J>/Lpcat1<rd11-2J> PMID:20713727
- Spata7 (spermatogenesis associated 7): Spata7<tm1Mrd>/Spata7<tm1Mrd> PMID:25398945
- rd24: rd24/rd24
- Asrgl1 (asparaginase like 1): Asrgl1<em1Xjz>/Asrgl1<em1Xjz> PMID:35118070
- Elovl4 (ELOVL fatty acid elongase 4): Elovl4<tm1Rayy>/Elovl4<+> PMID:17003453
- rd25: rd25/rd25
- Gngt1 (guanine nucleotide binding protein (G protein), gamma transducing activity polypeptide 1): Gngt1<tm1Dgen>/Gngt1<tm1Dgen> PMID:18367617
- Rp1l1 (retinitis pigmentosa 1 homolog like 1): Rp1l1<tm1Jnz>/Rp1l1<tm1Jnz> PMID:19657028
- Rom1 (rod outer segment membrane protein 1): Rom1<tm1Mci>/Rom1<tm1Mci> PMID:10802659

Identifier: MP:0008451
Synonyms: retinal rod cell degeneration
Parent terms: is a abnormal retina rod cell morphology; is a retina photoreceptor degeneration
